Organism: Homo sapiens
Source: miEAA, miRTarBase mature

microRNAs (4):
hsa-miR-1229-3p hsa-miR-615-3p hsa-miR-769-5p hsa-miR-93-3p

microRNA set: LRBA
